Organism: Rattus norvegicus
Source: Gene Ontology annotations
Aspect: molecular function
Evidence codes: IBA biological aspect of ancestor; IEA electronic annotation; ISO sequence orthology; ISS sequence or structural similarity

Genes annotated directly (4):
- Nsun2 (NOP2/Sun RNA methyltransferase 2): enables, IEA; IBA; ISO
- Nsun3 (NOP2/Sun RNA methyltransferase 3): enables, ISO
- Nsun6 (NOP2/Sun RNA methyltransferase 6): enables, IEA; ISO
- Trdmt1 (tRNA aspartic acid methyltransferase 1): enables, ISS; IBA; IEA; ISO

GO term: tRNA (cytidine-N5)-methyltransferase activity
Catalysis of the reaction: a cytidine in tRNA + S-adenosyl-L-methionine = a 5-methylcytidine in tRNA + S-adenosyl-L-homocysteine + H+. This modification can occur on several residues, including cytidine(34), cytidine(40), cytidine(48), and cytidine(49).
Identifier: GO:0016428
Synonyms: tRNA (cytidine-5-)-methyltransferase activity; tRNA (cytosine-5-)-methyltransferase activity
Parent terms: is a tRNA (cytidine) methyltransferase activity
